TERB1 (telomere repeat binding bouquet formation protein 1)
Homo sapiens, ChEA3 tissue library, cervix

Content: genes co-expressed with the factor in samples of this tissue

Co-expressed genes (300):
AC005480.1, RP11-570L14.1, GZMK, MTRNR2L3, RP11-247I13.3, PRLHR, XCL2, KCNJ2, CCL3L3, RP11-745O10.4, RP11-1046B16.1, FCRL2, AC069542.1, DNAAF6, APOC1, S100A8, RPS4XP16, CTD-2006C1.13, AC006386.1, AC012005.1, DNAJC5B, RASGEF1B, CD52, AQP9, RP13-93L13.2,
CCR1, RP11-114H23.3, CCL4L2, MARCO, PHACTR1, LCP2, AL513523.1, AL513523.2, GIMAP1, BMPR1B, ALOX5AP, RPS4XP18, NEUROD2, ATAD3C, CH17-8C20.5, ADGRE3, LRRC69, ITGAX, ARHGAP15, SPP1, CXCL14, PNPLA8, FTLP6, LY96, CCL3,
TBC1D7, IL2RG, RP11-244J10.1, HNF1A, LYN, S100A12, AC016739.2, NACA4P, CD163, FCGR1BP, MTRNR2L13, GNLY, CLEC1B, RPL9P32, PILRA, KGD4, ZPR1, PLEK, KLHL6, TANK, FCAR, LRRC28, RIT1, ZNF438, AC073055.2,
RPL21P1, COX17, HCST, MAFF, RPL31P11, CYBB, TPRKB, RHOH, TYROBP, AC090498.1, BCL2L15, IGSF6, RP11-139K1.2, CCDC81, FCER1G, RPL36A-HNRNPH2, AIF1, SLIRP, AL592183.1, DGKB, XCL1, TLR2, GMFG, ARHGDIB, RP11-346I3.2,
SIGLEC15, RP3-455J7.3, ANKRD12, RP11-48B14.1, CTB-63M22.1, CCL4, HAMP, ZNF267, CAMK2B, CD28, RP11-267J23.1, LRRC56, BCL2A1, LAMTOR3, RPL24P4, IL7, HCLS1, LCMT2, HCAR2, MTND1P23, NCMAP, MANSC1, JMJD1C, TREM1, TNFAIP6,
UPB1, NFKBID, ZNF302, CLEC5A, TMEM130, RP11-382D8.5, TAGAP, CCNB3P1, IL1B, HCAR3, RNF141, MTRNR2L7, KLRB1, APOC2, RP4-612B15.2, AHDC1, FTH1P4, TMEM35B, CLEC7A, RPL21P44, FBXW12, RP11-179H18.5, AC013404.1, TBXAS1, RNASE6,
SINHCAFP3, KCNJ5, PTPRE, ZEB2, IL6R, ING3, RP11-693N9.2, CKLF, NCF2, CXCL5, HLA-DMA, CD3D, SCARF1, GPR84, FPR1, RPL24P2, RP11-706O15.8, GTF2IP11, AC009413.2, OSER1, PIK3AP1, LRG1, ADAMDEC1, SPIB, SDCCAG8,
NEDD4L, TMEM50B, AL353898.1, ALDH8A1, SELENOK, RPL21P107, ZNF684, EIF1B, MPP1, CRIPT, SERPINA1, CDHR4, ATP5PF, FCGR3B, TNIP3, RPS23P1, RP11-771F20.1, LSM3, EFCAB12, APOBEC3D, MMP25, LCP1, CLEC4D, COX7A2, ANKRD55,
IL1RN, STX8, USP8, BST1, SLAMF8, AC016712.1, CCL5, ANKUB1, C1orf54, RPL7P13, PET100, ATP5MGL, Z97634.3, COXFA4, CD36, IAH1, MMP9, S100B, RASSF2, KMO, RPL34, RP5-859M6.1, AC091633.2, CLEC4E, GMFB,
CWC25, ATP5MG, CD1A, ATG3, PDGFA, KCNJ15, COMMD6, ATP5F1E, NSRP1, FBXO33, C9orf72, LYSET, PCDHA5, ZNF708, SCYL3, LILRA6, RPL35P2, CYP1A2, F5, AC073264.10, CHST5, RHBG, RP11-480N24.4, CTD-2521M24.4, FCHO2,
PAG1, CD300E, FOLR2, RP11-1085N6.1, NRBF2, FYB1, AMPD3, PDE6H, CIRSR, CD48, RPL36AL, C8orf34, FGF23, C2orf81, UQCR10, TTC32, PARVG, ST3GAL6, SEC61G, RP11-360O19.5, NOP10, ADAM28, TLR4, RPS6KA6, TMBIM4,
RP4-706A16.3, LPXN, RP11-336N8.3, ATP5F1EP2, DOCK2, DNMT3A, RNF13, ANKRD30B, C1orf167, RP11-466F5.9, CTSS, CCL7, MTND4P30, RPL7P20, APOC4-APOC2, NBN, GCA, SS18L2, ELOC, GLRX, DISP2, PIK3CG, RBX1, RP11-615I16.1, VSIG4
